microRNA set: Bcl-2 family protein complex (GO:0097136)
Species: Homo sapiens
Database: miEAA, GO Annotations indirect mature

microRNAs (538):
hsa-let-7a-2-3p hsa-let-7a-5p hsa-let-7b-5p hsa-let-7c-5p hsa-let-7d-5p hsa-let-7e-5p hsa-let-7f-2-3p hsa-let-7f-5p hsa-let-7g-3p hsa-let-7g-5p hsa-let-7i-5p hsa-miR-1-3p hsa-miR-101-3p hsa-miR-101-5p hsa-miR-105-5p hsa-miR-106a-5p hsa-miR-106b-5p hsa-miR-10a-5p hsa-miR-10b-5p hsa-miR-1185-1-3p hsa-miR-1185-2-3p hsa-miR-1207-5p hsa-miR-122-5p hsa-miR-1227-3p hsa-miR-1228-3p
hsa-miR-1233-5p hsa-miR-1244 hsa-miR-1245b-3p hsa-miR-1249-5p hsa-miR-1251-5p hsa-miR-1255b-2-3p hsa-miR-1257 hsa-miR-125a-5p hsa-miR-125b-1-3p hsa-miR-125b-2-3p hsa-miR-125b-5p hsa-miR-1264 hsa-miR-1265 hsa-miR-1266-5p hsa-miR-1272 hsa-miR-1273h-5p hsa-miR-128-3p hsa-miR-1284 hsa-miR-1287-3p hsa-miR-1289 hsa-miR-129-2-3p hsa-miR-1294 hsa-miR-1296-5p hsa-miR-1297 hsa-miR-1298-5p
hsa-miR-1321 hsa-miR-133a-3p hsa-miR-133b hsa-miR-139-5p hsa-miR-140-5p hsa-miR-141-3p hsa-miR-142-3p hsa-miR-144-3p hsa-miR-1469 hsa-miR-146a-5p hsa-miR-146b-5p hsa-miR-148a-3p hsa-miR-148b-3p hsa-miR-148b-5p hsa-miR-149-3p hsa-miR-151a-3p hsa-miR-153-3p hsa-miR-1537-3p hsa-miR-15a-5p hsa-miR-15b-3p hsa-miR-15b-5p hsa-miR-16-1-3p hsa-miR-16-5p hsa-miR-17-5p hsa-miR-181a-5p
hsa-miR-181b-5p hsa-miR-181c-5p hsa-miR-181d-5p hsa-miR-184 hsa-miR-186-3p hsa-miR-186-5p hsa-miR-187-5p hsa-miR-18a-3p hsa-miR-1909-3p hsa-miR-190a-3p hsa-miR-1913 hsa-miR-1914-3p hsa-miR-1915-5p hsa-miR-192-5p hsa-miR-193a-3p hsa-miR-193b-3p hsa-miR-195-5p hsa-miR-197-3p hsa-miR-197-5p hsa-miR-1972 hsa-miR-1976 hsa-miR-198 hsa-miR-19a-3p hsa-miR-19b-3p hsa-miR-200a-3p
hsa-miR-200b-3p hsa-miR-200c-3p hsa-miR-202-3p hsa-miR-203a-3p hsa-miR-203b-5p hsa-miR-204-5p hsa-miR-2053 hsa-miR-208a-3p hsa-miR-208b-3p hsa-miR-20a-5p hsa-miR-20b-3p hsa-miR-20b-5p hsa-miR-211-3p hsa-miR-2116-5p hsa-miR-214-3p hsa-miR-215-5p hsa-miR-218-5p hsa-miR-22-5p hsa-miR-221-3p hsa-miR-221-5p hsa-miR-222-3p hsa-miR-223-5p hsa-miR-23b-3p hsa-miR-24-3p hsa-miR-25-3p
hsa-miR-26a-5p hsa-miR-26b-5p hsa-miR-27a-3p hsa-miR-27b-3p hsa-miR-297 hsa-miR-298 hsa-miR-29a-3p hsa-miR-29a-5p hsa-miR-29b-3p hsa-miR-29c-3p hsa-miR-301a-3p hsa-miR-301b-3p hsa-miR-302a-3p hsa-miR-302b-3p hsa-miR-302c-3p hsa-miR-302d-3p hsa-miR-302e hsa-miR-30a-3p hsa-miR-30a-5p hsa-miR-30b-3p hsa-miR-30c-1-3p hsa-miR-30c-2-3p hsa-miR-30c-5p hsa-miR-30d-3p hsa-miR-30d-5p
hsa-miR-30e-3p hsa-miR-3120-3p hsa-miR-3127-5p hsa-miR-3129-3p hsa-miR-3132 hsa-miR-3145-5p hsa-miR-3150b-3p hsa-miR-3153 hsa-miR-3154 hsa-miR-3161 hsa-miR-3165 hsa-miR-3169 hsa-miR-3179 hsa-miR-3184-3p hsa-miR-3184-5p hsa-miR-3185 hsa-miR-3192-3p hsa-miR-32-5p hsa-miR-320a-3p hsa-miR-320b hsa-miR-320c hsa-miR-320d hsa-miR-323a-3p hsa-miR-324-3p hsa-miR-326
hsa-miR-331-3p hsa-miR-335-3p hsa-miR-335-5p hsa-miR-339-3p hsa-miR-339-5p hsa-miR-340-5p hsa-miR-34a-5p hsa-miR-3605-5p hsa-miR-3606-5p hsa-miR-3609 hsa-miR-361-3p hsa-miR-3617-5p hsa-miR-3619-3p hsa-miR-3622a-3p hsa-miR-3622b-3p hsa-miR-363-3p hsa-miR-363-5p hsa-miR-3646 hsa-miR-3651 hsa-miR-3652 hsa-miR-365a-3p hsa-miR-3662 hsa-miR-3664-3p hsa-miR-367-3p hsa-miR-3671
hsa-miR-3679-3p hsa-miR-3684 hsa-miR-3688-3p hsa-miR-3688-5p hsa-miR-3689a-3p hsa-miR-3689b-3p hsa-miR-3689c hsa-miR-3690 hsa-miR-371a-5p hsa-miR-371b-5p hsa-miR-372-3p hsa-miR-372-5p hsa-miR-373-3p hsa-miR-373-5p hsa-miR-374c-5p hsa-miR-375-3p hsa-miR-378j hsa-miR-379-3p hsa-miR-380-3p hsa-miR-3919 hsa-miR-3924 hsa-miR-3940-3p hsa-miR-3940-5p hsa-miR-3942-3p hsa-miR-3943
hsa-miR-411-3p hsa-miR-412-3p hsa-miR-423-3p hsa-miR-423-5p hsa-miR-4257 hsa-miR-4270 hsa-miR-4275 hsa-miR-4284 hsa-miR-429 hsa-miR-4292 hsa-miR-4293 hsa-miR-4300 hsa-miR-4307 hsa-miR-4308 hsa-miR-4310 hsa-miR-4313 hsa-miR-4316 hsa-miR-4323 hsa-miR-4424 hsa-miR-4425 hsa-miR-4429 hsa-miR-4430 hsa-miR-4432 hsa-miR-4433a-3p hsa-miR-4436b-3p
hsa-miR-4441 hsa-miR-4450 hsa-miR-4451 hsa-miR-4452 hsa-miR-4458 hsa-miR-4460 hsa-miR-4465 hsa-miR-4467 hsa-miR-4468 hsa-miR-4474-5p hsa-miR-448 hsa-miR-4481 hsa-miR-4495 hsa-miR-449b-3p hsa-miR-4500 hsa-miR-4502 hsa-miR-4505 hsa-miR-4506 hsa-miR-4507 hsa-miR-4509 hsa-miR-4510 hsa-miR-4517 hsa-miR-4518 hsa-miR-4524a-3p hsa-miR-4524b-3p
hsa-miR-4528 hsa-miR-455-3p hsa-miR-4632-5p hsa-miR-4650-5p hsa-miR-4651 hsa-miR-4653-3p hsa-miR-4676-5p hsa-miR-4677-5p hsa-miR-4680-5p hsa-miR-4685-5p hsa-miR-4689 hsa-miR-4691-3p hsa-miR-4698 hsa-miR-4699-3p hsa-miR-4709-3p hsa-miR-4710 hsa-miR-4711-5p hsa-miR-4714-3p hsa-miR-4716-5p hsa-miR-4722-3p hsa-miR-4728-5p hsa-miR-4731-5p hsa-miR-4736 hsa-miR-4738-3p hsa-miR-4739
hsa-miR-4744 hsa-miR-4745-5p hsa-miR-4749-3p hsa-miR-4756-5p hsa-miR-4760-3p hsa-miR-4762-3p hsa-miR-4763-3p hsa-miR-4764-5p hsa-miR-4773 hsa-miR-4775 hsa-miR-4776-5p hsa-miR-4777-5p hsa-miR-4779 hsa-miR-4784 hsa-miR-4790-3p hsa-miR-4795-3p hsa-miR-4796-3p hsa-miR-4804-5p hsa-miR-484 hsa-miR-488-3p hsa-miR-488-5p hsa-miR-491-5p hsa-miR-494-3p hsa-miR-495-3p hsa-miR-499a-5p
hsa-miR-5000-5p hsa-miR-5003-3p hsa-miR-5011-5p hsa-miR-502-5p hsa-miR-504-5p hsa-miR-5089-5p hsa-miR-511-3p hsa-miR-512-3p hsa-miR-512-5p hsa-miR-518a-5p hsa-miR-518d-5p hsa-miR-518e-5p hsa-miR-518f-5p hsa-miR-5193 hsa-miR-5194 hsa-miR-5197-3p hsa-miR-519a-5p hsa-miR-519b-5p hsa-miR-519c-5p hsa-miR-519d-3p hsa-miR-520a-3p hsa-miR-520a-5p hsa-miR-520b-3p hsa-miR-520c-3p hsa-miR-520c-5p
hsa-miR-520d-3p hsa-miR-520e-3p hsa-miR-520g-3p hsa-miR-520h hsa-miR-522-5p hsa-miR-523-5p hsa-miR-525-5p hsa-miR-526a-5p hsa-miR-526b-3p hsa-miR-545-5p hsa-miR-548ag hsa-miR-548ah-5p hsa-miR-548ai hsa-miR-548ba hsa-miR-548c-3p hsa-miR-548v hsa-miR-552-5p hsa-miR-5580-3p hsa-miR-5583-3p hsa-miR-5583-5p hsa-miR-5586-3p hsa-miR-5587-5p hsa-miR-5589-5p hsa-miR-5591-3p hsa-miR-5591-5p
hsa-miR-568 hsa-miR-5682 hsa-miR-5683 hsa-miR-5684 hsa-miR-5688 hsa-miR-569 hsa-miR-5692a hsa-miR-5697 hsa-miR-570-3p hsa-miR-570-5p hsa-miR-5700 hsa-miR-575 hsa-miR-576-3p hsa-miR-577 hsa-miR-5787 hsa-miR-582-5p hsa-miR-587 hsa-miR-589-5p hsa-miR-590-3p hsa-miR-596 hsa-miR-599 hsa-miR-6073 hsa-miR-6074 hsa-miR-608 hsa-miR-6081
hsa-miR-6083 hsa-miR-6090 hsa-miR-6127 hsa-miR-6129 hsa-miR-6130 hsa-miR-6133 hsa-miR-615-3p hsa-miR-616-5p hsa-miR-619-5p hsa-miR-622 hsa-miR-624-3p hsa-miR-630 hsa-miR-641 hsa-miR-643 hsa-miR-6502-3p hsa-miR-6506-5p hsa-miR-6508-5p hsa-miR-655-3p hsa-miR-660-3p hsa-miR-660-5p hsa-miR-661 hsa-miR-6718-5p hsa-miR-6721-5p hsa-miR-6722-3p hsa-miR-6726-5p
hsa-miR-6727-3p hsa-miR-6731-5p hsa-miR-6732-5p hsa-miR-6733-5p hsa-miR-6734-5p hsa-miR-6735-5p hsa-miR-6738-5p hsa-miR-6739-5p hsa-miR-6745 hsa-miR-6747-3p hsa-miR-6749-3p hsa-miR-6750-3p hsa-miR-6752-5p hsa-miR-6753-5p hsa-miR-6754-3p hsa-miR-6754-5p hsa-miR-6755-5p hsa-miR-6756-5p hsa-miR-6757-3p hsa-miR-6757-5p hsa-miR-6758-5p hsa-miR-6765-3p hsa-miR-6766-5p hsa-miR-6769a-3p hsa-miR-6770-3p
hsa-miR-6770-5p hsa-miR-6771-3p hsa-miR-6777-3p hsa-miR-6778-3p hsa-miR-6778-5p hsa-miR-6779-5p hsa-miR-6780a-5p hsa-miR-6783-5p hsa-miR-6785-5p hsa-miR-6787-3p hsa-miR-6788-5p hsa-miR-6791-3p hsa-miR-6791-5p hsa-miR-6792-5p hsa-miR-6797-5p hsa-miR-6799-5p hsa-miR-6807-5p hsa-miR-6825-5p hsa-miR-6827-5p hsa-miR-6829-3p hsa-miR-6836-3p hsa-miR-6837-5p hsa-miR-6838-3p hsa-miR-6839-5p hsa-miR-6841-3p
hsa-miR-6842-3p hsa-miR-6842-5p hsa-miR-6845-3p hsa-miR-6856-5p hsa-miR-6858-3p hsa-miR-6858-5p hsa-miR-6866-5p hsa-miR-6871-3p hsa-miR-6873-5p hsa-miR-6874-3p hsa-miR-6878-5p hsa-miR-6879-5p hsa-miR-6880-5p hsa-miR-6883-5p hsa-miR-6889-3p hsa-miR-6894-5p hsa-miR-7-5p hsa-miR-708-3p hsa-miR-7106-5p hsa-miR-7110-5p hsa-miR-7150 hsa-miR-7152-3p hsa-miR-7153-3p hsa-miR-7153-5p hsa-miR-7157-5p
hsa-miR-7159-3p hsa-miR-761 hsa-miR-766-3p hsa-miR-767-5p hsa-miR-7702 hsa-miR-7843-5p hsa-miR-7848-3p hsa-miR-7853-5p hsa-miR-7854-3p hsa-miR-8057 hsa-miR-8063 hsa-miR-8064 hsa-miR-8065 hsa-miR-8067 hsa-miR-8071 hsa-miR-8073 hsa-miR-8076 hsa-miR-8080 hsa-miR-8084 hsa-miR-8085 hsa-miR-8087 hsa-miR-874-5p hsa-miR-876-3p hsa-miR-877-5p hsa-miR-887-5p
hsa-miR-888-5p hsa-miR-892b hsa-miR-9-5p hsa-miR-920 hsa-miR-922 hsa-miR-92a-1-5p hsa-miR-92a-2-5p hsa-miR-92a-3p hsa-miR-92b-3p hsa-miR-92b-5p hsa-miR-93-5p hsa-miR-934 hsa-miR-98-5p
